prolidase deficiency
Danio rerio, Alliance of Genome Resources disease annotations

An amino acid metabolic disorder characterized by massive imidodipeptiduria, chronic and slowly healing ulcerations, recurrent infections, dysmorphic facial features, variable cognitive impairment, splenomegaly, and lack of or reduced prolidase activity that has material basis in homozygous or compound heterozygous mutation in the PEPD gene on chromosome 19q13.11.

Identifier: DOID:0111540
Synonyms: hyperimidodipeptiduria; hyperimidodipeptidurias; imidodipeptidase deficiency; peptidase deficiency; prolidase deficiencies
Parent terms: is a autosomal recessive disease; is a Skin Abnormalities; is a Genetic Skin Diseases; is a Multiple Abnormalities; is a amino acid metabolic disorder
Evidence codes: IEA electronic annotation

Associated genes (1):
- pepd (peptidase D): implicated via orthology, IEA based on PEPD (Hsa)
